Organism: Drosophila melanogaster
Source: FlyEnrichr library GO Biological Process 2018
Set type: genes annotated to a Gene Ontology biological process

Genes (11):
CG13423 CG1440 CG15093 CG17896 CG6638 cn Dark Hmgcl Hpd Sardh v

Gene set: alpha-amino acid catabolic process (GO:1901606)
